Choledochal Cyst, Type I
Homo sapiens, DisGeNET, curated associations

UMLS: C0009439
Class: Congenital Abnormality

Associated genes (5):
- AQP1 (aquaporin 1 (Colton blood group)): score 0.30; CTD; 1 papers
- CFTR (CF transmembrane conductance regulator): score 0.30; CTD; 1 papers
- PKHD1 (PKHD1 ciliary IPT domain containing fibrocystin/polyductin): score 0.30; CTD; 1 papers
- SCT (secretin): score 0.30; CTD; 1 papers
- SLC4A2 (solute carrier family 4 member 2): score 0.30; CTD; 1 papers
